Set: Defective apolipoprotein B-100
Species: Homo sapiens
Database: Enrichr library Rare Diseases AutoRIF Gene Lists
Set type: genes associated with a disease
Resource: https://amp.pharm.mssm.edu/geneshot/

Genes (32):
KIT, MAP2K2, AICDA, TG, LDLR, LPL, CAD, MICA, DGAT2, NOTO, FH, MAP2K1, STAM, GAL, GPIHBP1, PI3, DGAT1, INS, SCAI, PCSK9, AADAC, LCAT, APOA1, APOE, LDLRAP1,
CFTR, MED1, APOBEC1, ACE, HBP1, GPI, APOB
